Organism: Arabidopsis thaliana
Source: Gene Ontology annotations
Aspect: biological process
Evidence codes: IBA biological aspect of ancestor; IEA electronic annotation; TAS traceable author statement

Genes annotated directly (2):
- CGL1 (alpha-1,3-mannosyl-glycoprotein beta-1,2-N-acetylglucosaminyltransferase): involved in, IEA; IBA
- FUT11 (fucosyltransferase 11): involved in, TAS PMID:11698403; IEA

Genes annotated directly: involved in, IEA (75):
- MGP2 (MALE GAMETOPHYTE DEFECTIVE 2)
- AT2G31990 (Exostosin family protein)
- AT2G32430 (Galactosyltransferase family protein)
- AT5G57500 (Galactosyltransferase family protein)
- AT3G48820 (Glycosyltransferase family 29 (sialyltransferase) family protein)
- AT1G11730 (Galactosyltransferase family protein)
- AT1G32930 (Galactosyltransferase family protein)
- AT5G62620 (Galactosyltransferase family protein)
- F8H (glucuronoxylan glucuronosyltransferase, putative)
- STT3B (staurosporin and temperature sensitive 3-like b)
- XGD1 (xylogalacturonan deficient 1)
- AT1G74680 (Exostosin family protein)
- AT5G25310 (Exostosin family protein)
- AT2G26100 (Galactosyltransferase family protein)
- AT1G68470 (Exostosin family protein)
- AT4G22580 (Exostosin family protein)
- AT1G27120 (Galactosyltransferase family protein)
- AT5G41250 (Exostosin family protein)
- STT3A (staurosporin and temperature sensitive 3-like A)
- AT4G21060 (Galactosyltransferase family protein)
- FUT12 (fucosyltransferase 12)
- GALT1 (galactosyltransferase1)
- AT5G16890 (Exostosin family protein)
- AT5G19670 (Exostosin family protein)
- AT2G32750 (Exostosin family protein)
- AT5G04500 (glycosyltransferase family protein 47)
- AT1G77810 (Galactosyltransferase family protein)
- EDA5 (Exostosin family protein)
- DPMS3 (dolichol-phosphate mannosyltransferase-like protein)
- AT5G11610 (Exostosin family protein)
- AT5G03795 (Exostosin family protein)
- AT1G76400 (Ribophorin I)
- GUT2 (Exostosin family protein)
- DD46 (Galactosyltransferase family protein)
- AT4G13990 (Exostosin family protein)
- AT5G11130 (Exostosin family protein)
- AT2G01720 (Ribophorin I)
- AT4G32120 (Galactosyltransferase family protein)
- FUT13 (fucosyltransferase 13)
- AT3G42180 (Exostosin family protein)
- AT5G37000 (glycosyltransferase family exostosin protein)
- AT3G14960 (Galactosyltransferase family protein)
- FRA8 (Exostosin family protein)
- GT18 (glycosyltransferase 18)
- ARAD1 (Exostosin family protein)
- AT2G29040 (Exostosin family protein)
- AT5G20260 (Exostosin family protein)
- AT1G67410 (Exostosin family protein)
- ARAD2 (Exostosin family protein)
- EBS1 (EMS-MUTAGENIZED BRI1 SUPPRESSOR 1)
- AT4G32790 (Exostosin family protein)
- AT3G07620 (glycosyltransferase)
- AT5G25820 (Exostosin family protein)
- AT4G29870 (Oligosaccharyltransferase complex/magnesium transporter family protein)
- AT3G45400 (exostosin family protein)
- AT2G25300 (Galactosyltransferase family protein)
- MUR3 (Exostosin family protein)
- AT1G33430 (Galactosyltransferase family protein)
- AT1G74800 (Galactosyltransferase family protein)
- AT1G53290 (Galactosyltransferase family protein)
- AT4G16745 (Exostosin family protein)
- AT1G34270 (Exostosin family protein)
- RHS8 (root hair specific 8)
- AT1G05170 (Galactosyltransferase family protein)
- AT4G38040 (Exostosin family protein)
- AT1G78800 (UDP-Glycosyltransferase superfamily protein)
- GUT1 (Exostosin family protein)
- GT13 (galactosyltransferase 13)
- AT3G06440 (Galactosyltransferase family protein)
- AT3G57630 (exostosin family protein)
- AT1G08280 (Glycosyltransferase family 29 (sialyltransferase) family protein)
- AT5G53340 (Galactosyltransferase family protein)
- AT4G26940 (Galactosyltransferase family protein)
- AT1G21480 (Exostosin family protein)
- AT2G19340 (Oligosaccharyltransferase complex/magnesium transporter family protein)

Genes annotated directly: involved in, IBA (6):
- ALG3 (asparagine-linked glycosylation 3)
- AT1G16570 (UDP-Glycosyltransferase superfamily protein)
- AT3G55590 (Glucose-1-phosphate adenylyltransferase family protein)
- AT4G30570 (Glucose-1-phosphate adenylyltransferase family protein)
- CYT1 (Glucose-1-phosphate adenylyltransferase family protein)
- XEG113 (xyloglucanase 113)

Further genes annotated to more specific terms (51):
- ALG10 (DIE2/ALG10 family)
- ALG12 (homolog of asparagine-linked glycosylation 12)
- AT1G11560 (Oligosaccharyltransferase complex/magnesium transporter family protein)
- AT1G17270 (O-fucosyltransferase family protein)
- AT1G24320 (Six-hairpin glycosidases superfamily protein)
- AT1G53770 (O-fucosyltransferase family protein)
- AT1G61790 (Oligosaccharyltransferase complex/magnesium transporter family protein)
- AT1G72590 (3-oxo-5-alpha-steroid 4-dehydrogenase family protein)
- AT1G77350 (keratinocyte-associated-like protein)
- AT2G05320 (beta-1,2-N-acetylglucosaminyltransferase II)
- AT2G16530 (3-oxo-5-alpha-steroid 4-dehydrogenase family protein)
- AT2G42390 (kinase C substrate, heavy chain-like protein)
- AT2G44660 (ALG6, ALG8 glycosyltransferase family)
- AT3G45040 (phosphatidate cytidylyltransferase family protein)
- AT3G57220 (Glycosyl transferase family 4 protein)
- AT4G16710 (glycosyltransferase family protein 28)
- AT4G18230 (UDP-N-acetylglucosamine transferase subunit ALG14-like protein)
- AT4G29735 (uncharacterized protein)
- AT4G32272 (Nucleotide/sugar transporter family protein)
- AT5G07630 (lipid transporter)
- AT5G28960 (alpha-(1,6)-fucosyltransferase)
- AT5G38460 (ALG6, ALG8 glycosyltransferase family)
- AT5G50420 (O-fucosyltransferase family protein)
- ATDAD1 (Defender against death (DAD family) protein)
- DAD2 (Defender against death (DAD family) protein)
- DGL1 (dolichyl-diphosphooligosaccharide-protein glycosyltransferase 48kDa subunit family protein)
- DPMS1 (Nucleotide-diphospho-sugar transferases superfamily protein)
- DPMS2 (dolichol phosphate-mannose biosynthesis regulatory protein-like protein)
- DRT101 (phosphoglucosamine mutase-like protein)
- EBS3 (Alg9-like mannosyltransferase family)
- ENGase85A (Glycosyl hydrolase family 85)
- ENGase85B (Glycosyl hydrolase family 85)
- GCS1 (glucosidase 1)
- GFAT (putative glucosamine-fructose-6-phosphate aminotransferase)
- GMII (golgi alpha-mannosidase II)
- GPT (UDP-glcnac-adolichol phosphate glcnac-1-p-transferase)
- HAP6 (ribophorin II (RPN2) family protein)
- HEXO1 (beta-hexosaminidase 1)
- HEXO2 (beta-hexosaminidase 2)
- HEXO3 (beta-hexosaminidase 3)
- LEW3 (UDP-Glycosyltransferase superfamily protein)
- MNS1 (alpha-mannosidase 1)
- MNS2 (alpha-mannosidase 2)
- MNS3 (alpha-mannosidase 3)
- PMM (phosphomannomutase)
- PSL4 (calmodulin-binding protein)
- RSW3 (Glycosyl hydrolases family 31 protein)
- SEC (Tetratricopeptide repeat (TPR)-like superfamily protein)
- SPY (Tetratricopeptide repeat (TPR)-like superfamily protein)
- TPST (tyrosylprotein sulfotransferase)
- XYLT (beta-1,2-xylosyltransferase)

GO term: glycoprotein biosynthetic process
The chemical reactions and pathways resulting in the formation of glycoproteins, a protein that contains covalently bound glycose (i.e. monosaccharide) residues; the glycose occurs most commonly as oligosaccharide or fairly small polysaccharide but occasionally as monosaccharide.
Identifier: GO:0009101
Synonyms: glycoprotein anabolism; glycoprotein biosynthesis; glycoprotein formation; glycoprotein synthesis
Parent terms: is a macromolecule biosynthetic process; is a glycoprotein metabolic process; is a carbohydrate derivative biosynthetic process
Child terms with annotated genes: protein N-linked glycosylation (54); N-glycan processing (14); protein O-linked glycosylation (17); proteoglycan biosynthetic process (1); cell wall glycoprotein biosynthetic process (1)
